# rostral interstitial nucleus

Organism: Mus musculus
Source: Enrichr library Allen Brain Atlas
Set type: genes expressed above or below the brain average in a brain structure
Resource: http://www.brain-map.org/

Up-regulated or higher (301):
Sult1c2, Twist2, Gps1, C17ORF98, Ncam1, Ntn1, Th, Ctxn2, Zfp521, Frmd4a, Cdc7, Arrdc3, Lss, Scg2, Slc6a3, Kcnh8, Iscu, Rcn1, Ate1, Aldh4a1, Traf3ip2, Zfp639, Tecta, Dnhd1, Itm2b,
Hmgn1, Peg3, Tmpo, Fam193a, Carmil3, Grem2, Clu, Sdc2, Bdnf, Snx33, Ghsr, Cbln4, Gys2, Mylk, Gucy2f, Rad50, Adcyap1, REG1B, Spen, Ankrd52, Glra3, Nxph1, Tor2a, Ebi3, Neurl3,
Anapc4, Exosc10, F2r, Zfp579, Crebzf, Tdp1, RSPH3, Klrd1, Hspg2, Ces5a, Chrnb3, Tcf7l2, Foxa1, Dohh, Mlycd, Lsm1, Akr7a5, Uts2, Zfp92, C17ORF74, Plcxd2, Fam3b, Hdac11, ZNF43, Prr18,
Yju2, Ush2a, Ywhaq, Gatc, Adam30, Ecel1, Gdpd2, Maob, Mnd1, Nenf, Plb1, KIAA1024L, Fgfr3, Sirt4, Usp29, ZNF773, Pou5f2, Ipo9, Itgb1, Phf20, Nup210, Ntng1, Chst7, Zcchc12, Rcn2,
Olig1, Doc2a, Col16a1, Rln1, Qrich2, Scgb1a1, Rbm6, Ccndbp1, Oprk1, Ankrd6, Mcm3, Slc1a6, Ttll9, C15ORF26, Cntnap4, Zfp592, Styxl2, C17ORF80, Gpr87, Hspa13, C2ORF68, C1ORF158, Lbr, C14ORF166, Rit2,
Cfap100, Lat, Pgrmc2, Gli1, Alk, Atg9b, Rpl21, Gch1, Mark4, Pla2g4a, Kctd8, Slc6a11, Arhgap19, Fam161a, Arhgap6, Rassf8, B3gnt7, Gpr101, Chaf1b, Ebf1, Ebpl, Plekhg1, Mtx2, Nhlrc2, Irag1,
C22ORF23, Med12l, Amn, Polk, Bnip2, Ugt1a1, Eef1g, Adgrf5, Itgad, Cdh20, Usp9x, Nup155, Syngr1, Ccdc82, Tsr2, Pfdn5, Ppm1n, Mrgprd, Pbx3, Dcstamp, C16ORF52, Cbln1, Ebf3, Prkd1, Elovl6,
Pip4p1, Rps8, Aknad1, Tpo, Lrrc8b, Ddc, Abhd8, ZNF23, Pnma8b, Tbc1d21, Il12a, Fzd9, Xylt2, Mid2, Tmem163, Pdcd1, Rasl11a, Itgae, Dnaaf19, Or51b6, Srpk3, Nphs1, Cr1l, Fxyd7, Ltbp1,
Drd2, Stag1, Ido1, Fgf16, Acmsd, Slc38a12, Ret, Vps52, Dctn4, Glt6d1, OR13C8, Sh2d7, Fcgr2b, Avp, Sik3, Ttc19, Prpf40b, Abhd16b, Ankrd23, Rfx7, Scrn1, En1, Tmem200a, Or52b2, Gabra4,
Hmx3, Ddx20, Apba1, Slc37a1, Tceal7, Klk10, Rxfp3, Calb2, Zdbf2, Dpysl5, Cdhr2, Or6n1, Ankrd34c, Ggnbp2, Pitx2, Pla2r1, LOC101928761, Mesd, Sfn, Npas1, Glra2, Bbs4, Sfxn1, Adamts2, Rimklb,
Nhlh2, Wbp1, Cd83, Slitrk6, Zbtb2, Sh2b2, Zfp428, Dipk1c, Gpm6a, Dync2h1, Tm4sf20, Ifit1, Ids, Timd4, Tal2, Tmtc4, Cdh22, Creld1, Spint1, Iqck, Lrrc24, Chst3, Mitf, Galk2, Rchy1,
Oprl1, AW554918, Tacr3, Cd109, Krt84, Lcn8, Trappc5, Colgalt1, Mgst2, Tgds, Spz1, Ints3, Cspp1, Gc, Dpep2, Zmym3, Wdr6, Postn, Cldn5, Cep295nl, Zdhhc22, Ptger1, Ece2, Nudt18, Cyp27b1,
Ramp3

Down-regulated or lower (300):
Acer3, Acot9, Acsm4, Actn2, Adam11, Agbl1, Ahdc1, Aif1l, Alox12b, Ankle1, Apob, Apol8, Arpc2, Asb10, Asf1b, B4galt2, Bcl2l11, Bcl9l, Bhmt, Blzf1, Bola1, Bspry, C10ORF10, C11ORF86, C11ORF91,
C12ORF42, C16ORF93, C17ORF59, C17ORF67, C19ORF18, C19ORF40, C1ORF106, C1ORF112, C1ORF194, C1ORF234, C1ORF53, C1ORF74, C1qtnf5, C2ORF76, C3ORF62, C4ORF22, C8a, C8ORF33, Ca7, Calr3, Cav3, Cby2, Ccdc14, Ccdc63, Cchcr1,
Ccl22, Ccn5, Cd209b, Cd226, Cd302, Cd3d, Cd70, Cd8a, Cdc45, Cdh26, Cenpn, Cep192, Clec12b, Commd2, Crem, Crygb, Csad, CXORF57, CYP4A11, Dapp1, Dchs1, Ddx46, Dennd4c, Dhdh, Dhrs7,
Dio3, Dmrt2, Dnai2, Dpp3, Dse, Duox1, Dusp29, Elp4, Evpl, Exoc2, Fam162b, Fam47c, Fam78a, Fbxo30, Fgb, Fgd4, Foxf1, Foxs1, G2e3, Galnt4, Garin1b, Gbp4, Gdnf, Gfra4, Gmppb,
Gna13, Gphb5, Gpn3, Gpr143, Gpr152, Gpr34, Gpx7, Gramd2a, Grk1, Grxcr1, Grxcr2, Gstm5, Hao1, Hbp1, Hc, Hipk4, Hoxd4, Hsd3b1, Hsf2, Hspb2, Htr4, Hycc2, Ifnk, Il23a, Ipo11,
Irag2, Itih1, Itpripl1, Kcna10, Kcnk6, Kdm2b, Kif9, Klhdc7a, Klhdc8b, Krt16, Krt20, Krt34, Lactb, Lcmt2, Lgals4, Liph, Lipk, LOC646862, LOC728763, Lrch4, Lrrc1, Mad2l1, MAGEA11, Map3k13, Mapkapk3,
Mcee, Megf10, Mfsd8, Mmp8, Mob1b, Mocos, Morc4, Mrpl24, Mrpl33, Mrpl46, Mrpl55, Mrrf, Ms4a2, Mtx1, Myorg, Mzt1, Ndufb3, Nid2, Nkain3, Nlrp6, Npl, Nppc, Nudt13, Nup37, Nxn,
Ocstamp, Or13a1, Or13j1, Or4d5, Ostf1, Pafah2, Pcif1, Pdzrn3, Pebp4, Pex7, Pfn4, Pgap3, Pgm5, Phospho1, Phtf1, Pi15, Pin4, Pla1a, Pla2g2d, Plscr1, Pofut1, Poli, Polr2e, Polr2g, Prdx6,
Prkca, Pros1, Prss22, Prss27, Prss46, Pskh1, Psmd9, Rbpjl, Rbpms, Reg3a, Rfx2, Ribc1, Rin3, Rnase4, Robo4, Rpa3, Rpgrip1l, Rspo2, S100a14, Saxo2, Saxo4, Scamp2, Sctr, Sec16b, Sertad1,
Sf3b5, Sh3bgrl, Shroom4, Sirpb1a, Slc15a5, Slc17a5, Slc2a8, Slc30a8, Slc34a3, Slc6a14, Slc6a2, Slco5a1, Snx4, Sox30, Spata21, Spem1, Srd5a2, Styk1, Taar2, Tada1, Tada2a, Tbx19, Tes, Tfap2b, Tgm1,
Thoc2, Thrsp, Tktl2, Tlr3, Tm9sf1, Tmc5, Tmem140, Tmem143, Tmem150b, Tmem37, Tnfaip8, Tnfaip8l1, Tnfaip8l2, Tnfsf8, Tomm40, Tppp2, Tprkb, Trim36, Trpm8, Tssk2, Tst, Ttc36, Txnl4a, Tyw1, Uba1,
Ubac1, Ube2d2a, Ube3b, UGT2B7, Upk2, Ush1c, Vps13c, Vsig1, Vsx1, Vwa3b, Wdr76, Wrn, Xpot, Zan, Zbtb11, Zbtb26, Zbtb35, Zc3h18, Zc3hav1, Zdhhc19, Zfp14, Zfp775, Zfp800, ZNF469, ZNF648
